GO term: presynaptic cytosol
Species: Gallus gallus
Database: Gene Ontology annotations
Description: The region of the cytosol consisting of all cytosol that is part of the presynapse.
Identifier: GO:0099523
Parent terms: is a cytosol; part of presynapse
Aspect: cellular component
Evidence codes: IBA biological aspect of ancestor; IEA electronic annotation

Genes annotated directly (2):
- C9orf72 (C9orf72-SMCR8 complex subunit homolog): is active in, IBA; IEA
- ANKS1B (ankyrin repeat and sterile alpha motif domain containing 1B): is active in, IBA

Genes annotated directly: is active in, IEA (13):
ARL6IP5, CALM1, CTBP2, FBXO45, HTT, LRRK2, PNKD, PRKCB, SENP1, SENP7, SUMO3, UBE2I, USP14
